GO term: double-strand break repair via break-induced replication
Species: Schizosaccharomyces pombe
Database: Gene Ontology annotations
Description: The error-free repair of a double-strand break in DNA in which the centromere-proximal end of a broken chromosome searches for a homologous region in an intact chromosome. DNA synthesis initiates from the 3' end of the invading DNA strand, using the intact chromosome as the template, and progresses to the end of the chromosome.
Identifier: GO:0000727
Parent terms: is a double-strand break repair via homologous recombination
Aspect: biological process
Evidence codes: IBA biological aspect of ancestor; ISO sequence orthology

Genes annotated directly (1):
- slx4 (structure-specific endonuclease subunit Slx4): involved in, ISO

Genes annotated directly: involved in, IBA (13):
sld5, sld3, mcm6, drc1, mcm2, psf2, mcm4, mcm5, hsk1, mcm7, mcm3, cdc45, mus81
